Chiari malformation type 2
Homo sapiens, Enrichr library Rare Diseases AutoRIF Gene Lists

Set type: genes associated with a disease
Resource: https://amp.pharm.mssm.edu/geneshot/

Genes (158):
NES C2 CTNS CRH FBN1 NF1 BAX GAN SPN ANG AIDA KDR FER TGFB2 PTEN PIP CD4 DAP LRP4 NUMB PKD2 PROM1 RDH10 CDKN2A TGFB1
COIL FOXP1 IGFBP3 INHA AAAS MCC FBN2 NOG G6PD DMXL1 SCD IPO8 FGFR1 BMP1 PRKAR1A ABR SRCAP TBL1XR1 MVD ALDH1A2 POR POU5F1 BAD CTH SAG
ASPN REN F13B EP300 SRL UBC CHIA SELL F2 RARG C3 TCF3 HAL PORCN PAX3 FAS RARA ADO SALL1 C5 NFIA SRI SERPING1 BMPR1A NFIX
CREBBP RB1 MKI67 CAD FGF8 STH SHH STAR FOXP2 GDF6 AGA CHD7 LUM NSD1 PDF ITCH BORA PTPN11 SRMS GDF3 MECP2 TSHR AHR ARC CAST
ADCY9 MARCO MOS KY RHO XYLT1 CDX1 CFTR LRP6 UST GEM ICAM1 CPM DKK1 ECD PAX2 GAA AFP C7 NKD2 NGF IGHD LRP5 PRKN WLS
STK11 PI3 PELO FLT1 CHAT PTS MVP BRAF BCR VIP MTHFR NAPB CFD NSF CHM GHR LFNG F5 CHAD GHRH FGFR3 GFAP OSCAR MSGN1 C6
EBP CEACAM5 POLE ADA CDX2 RAN MAL FGFR2
